# regulation of adipose tissue development

Organism: Homo sapiens
Source: Gene Ontology annotations
Aspect: biological process
Evidence codes: IEA electronic annotation; ISS sequence or structural similarity

Any process that modulates the frequency, rate or extent of adipose tissue development.

Genes annotated directly (1):
- PLAAT3 (phospholipase A and acyltransferase 3): involved in, ISS; IEA

Further genes annotated to more specific terms (26):
- ACVR2B (activin A receptor type 2B)
- CCDC18 (coiled-coil domain containing 18)
- CUL4A (cullin 4A)
- CUL4B (cullin 4B)
- DDB1 (damage specific DNA binding protein 1)
- GHRL (ghrelin and obestatin prepropeptide)
- INHBE (inhibin subunit beta E)
- KLF7 (KLF transcription factor 7)
- LPL (lipoprotein lipase)
- MIR138-1 (microRNA 138-1)
- NCOA1 (nuclear receptor coactivator 1)
- NCOA2 (nuclear receptor coactivator 2)
- NR1H4 (nuclear receptor subfamily 1 group H member 4)
- NSRP1 (nuclear speckle splicing regulatory protein 1)
- PARP1 (poly(ADP-ribose) polymerase 1)
- POU4F2 (POU class 4 homeobox 2)
- PPARG (peroxisome proliferator activated receptor gamma)
- PRKAA1 (protein kinase AMP-activated catalytic subunit alpha 1)
- RBX1 (ring-box 1)
- SACK1A (scaffolding CK1 anchoring protein A)
- SH3PXD2B (SH3 and PX domains 2B)
- SIRT1 (sirtuin 1)
- SORL1 (sortilin related receptor 1)
- SPI1 (Spi-1 proto-oncogene)
- TRPM4 (transient receptor potential cation channel subfamily M member 4)
- WDTC1 (WD and tetratricopeptide repeats 1)

Identifier: GO:1904177
Parent terms: is a regulation of developmental process
Regulates: regulates adipose tissue development
Child terms with annotated genes: negative regulation of adipose tissue development (12); positive regulation of adipose tissue development (14)
